Relations of Homo sapiens UBQLN2 in MSigDB transcription factor motif sets, through Pathway Commons

UBQLN2 has its expression controlled by ATF2; ATF4; CREB1; E4F1; SP1.